# ENY2

Organism: Homo sapiens
Source: Harmonizome dataset Pathway Commons Protein-Protein Interactions
Set type: interacting protein
Association: protein-protein associations from low-throughput or high-throughput protein-protein interaction data
Measurement: association by data aggregation

enhancer of yellow 2 homolog (Drosophila).  (NCBI Entrez Gene Database, 56943)

Genes (157):
AASDHPPT, SIRT1, SNRPB, SETD1A, DHX15, H2AC19, SRRM2, WDR26, H3C2, SUPT7L, ATXN7L2, RBFA, WDR77, PABPC4, H2BC21, ATXN7L3, HSPA12A, YWHAH, IRS4, H2AJ, KANK1, DPY30, CSNK2A1, HNRNPL, PIP4K2B,
TADA3, RPL22, ATXN2L, ADAR, PIK3R2, RPS3, H2AC13, SAP18, DKC1, TAF5L, EPB41L1, CWC27, MLLT3, HNRNPA2B1, TUBB, SLC25A31, SUPT3H, SRRM1, HNRNPH1, EIF2B2, TAF6L, MATR3, HNRNPF, SYNCRIP, EEF1A1P5,
AP3S1, SGF29, PNN, NAF1, ATXN7L3B, H4C6, POFUT2, EEF1A1, PLA2G12A, CSNK2A2, PABPC1, KLHL23, IGF2BP1, YBX1, USP22, KAT2A, HNRNPA1, MCM3AP, HNRNPH3, PIK3CA, HNRNPUL1, PIP4K2A, TAF9, ZC3H18, ACIN1,
PIP4K2C, H2AC14, HNRNPU, HNRNPAB, H2AC25, USP27X, NUMA1, KIF7, FUS, DYNLL1, EPB41L2, RPL23, GID8, GPATCH8, YWHAG, ZRANB2, YWHAE, ACTA2, TAF10, TAF2, HNRNPR, WDR6, DCAF1, ATAD3A, EIF2B4,
H2AC4, RPS18, SLC25A6, LYAR, DDB1, RPS12, YWHAQ, AP3B1, TADA2B, RANBP9, PCID2, SLC25A5, ATXN7, VANGL1, SLC25A4, TRRAP, CWC22, CSNK2B, TADA1, PRMT5, CNOT1, CPSF1, DHX30, CNOT10, H3C15,
RPS15, DHX9, CIAPIN1, EPB41L3, H2AC6, HNRNPK, YWHAZ, APP, UBC, CLNS1A, H2AC7, H2AC12, PABPN1, SUPT20H, RNPS1, SCML1, HNRNPC, YWHAB, C1orf35, PRP4K, AP3M1, AP3D1, SND1, SCOC, CADM1,
ILF3, LENG8, ACTG2, H2AC20, ILF2, PREPL, DEDD

Link: http://www.ncbi.nlm.nih.gov/gene/56943
